# PD005179

Organism: Homo sapiens
Source: Probes & Drugs

Targets (7):
- CASP6 (caspase 6): biochemical pActivity 4.64
- FBXO3 (F-box protein 3): biochemical pActivity 5.1
- KMT2A (lysine methyltransferase 2A): biochemical pActivity 4.65
- MEN1 (menin 1): biochemical pActivity 4.65
- POLB (DNA polymerase beta): biochemical pActivity 4.4
- RORC (RAR related orphan receptor C): biochemical pActivity 4.7
- TGR: biochemical pActivity 4.65
